limited elbow movement
Homo sapiens, Harmonizome dataset HPO Gene-Disease Associations

Link: http://compbio.charite.de/hpoweb/showterm?id=HP:0002996
Set type: phenotype
Association: gene-phenotype associations by mapping disease genes to disease phenotypes
Measurement: association by data aggregation

Genes (63):
- FGFR3 (fibroblast growth factor receptor 3)
- PLOD2 (procollagen-lysine,2-oxoglutarate 5-dioxygenase 2)
- GJB2 (gap junction protein beta 2)
- PTPN11 (protein tyrosine phosphatase non-receptor type 11)
- CPT2 (carnitine palmitoyltransferase 2)
- ATR (ATR checkpoint kinase)
- DDR2 (discoidin domain receptor tyrosine kinase 2)
- HDAC8 (histone deacetylase 8)
- COL6A3 (collagen type VI alpha 3 chain)
- PITX1 (paired like homeodomain 1)
- EMD (emerin)
- SLC29A3 (solute carrier family 29 member 3)
- HUWE1 (HECT, UBA and WWE domain containing E3 ubiquitin protein ligase 1)
- LMNA (lamin A/C)
- RECQL4 (RecQ like helicase 4)
- HRAS (HRas proto-oncogene, GTPase)
- ESCO2 (establishment of sister chromatid cohesion N-acetyltransferase 2)
- CHST3 (carbohydrate sulfotransferase 3)
- B3GAT3 (beta-1,3-glucuronyltransferase 3)
- CRLF1 (cytokine receptor like factor 1)
- ERCC6 (ERCC excision repair 6, chromatin remodeling factor)
- MATN3 (matrilin 3)
- SMC3 (structural maintenance of chromosomes 3)
- CLCF1 (cardiotrophin like cytokine factor 1)
- LARGE1 (LARGE xylosyl- and glucuronyltransferase 1)
- PYCR1 (pyrroline-5-carboxylate reductase 1)
- COL2A1 (collagen type II alpha 1 chain)
- LIFR (LIF receptor subunit alpha)
- DES (desmin)
- TPM2 (tropomyosin 2)
- NIPBL (NIPBL cohesin loading factor)
- COLEC11 (collectin subfamily member 11)
- WNT7A (Wnt family member 7A)
- IFITM5 (interferon induced transmembrane protein 5)
- SF3B4 (splicing factor 3b subunit 4)
- MMP13 (matrix metallopeptidase 13)
- SLC26A2 (solute carrier family 26 member 2)
- PTDSS1 (phosphatidylserine synthase 1)
- HOXA11 (homeobox A11)
- B3GLCT (beta 3-glucosyltransferase)
- PCNT (pericentrin)
- PLOD3 (procollagen-lysine,2-oxoglutarate 5-dioxygenase 3)
- FBN2 (fibrillin 2)
- SCARF2 (scavenger receptor class F member 2)
- FLNA (filamin A)
- NPR2 (natriuretic peptide receptor 2)
- ATP7A (ATPase copper transporting alpha)
- TFAP2A (transcription factor AP-2 alpha)
- SALL4 (spalt like transcription factor 4)
- SHOX (SHOX homeobox)
- RNU4ATAC (RNA, U4atac small nuclear)
- GPC6 (glypican 6)
- COL6A2 (collagen type VI alpha 2 chain)
- LMX1B (LIM homeobox transcription factor 1 beta)
- COMP (cartilage oligomeric matrix protein)
- EZH2 (enhancer of zeste 2 polycomb repressive complex 2 subunit)
- SRD5A3 (steroid 5 alpha-reductase 3)
- FGFR2 (fibroblast growth factor receptor 2)
- COL6A1 (collagen type VI alpha 1 chain)
- PSMB8 (proteasome 20S subunit beta 8)
- TRPV4 (transient receptor potential cation channel subfamily V member 4)
- ECEL1 (endothelin converting enzyme like 1)
- RMRP (RNA component of mitochondrial RNA processing endoribonuclease)
